# abnormal biliary ductule morphology

Organism: Mus musculus
Source: Mouse Genome Informatics, Mammalian Phenotype annotations of single-gene genotypes

any structural anomaly of the excretory ducts of the liver that connect the interlobular ductules to the right or left hepatic duct

Genes whose perturbation gives this phenotype (1):
- Zmynd11 (zinc finger, MYND domain containing 11): Zmynd11<em1(IMPC)Wtsi>/Zmynd11<em1(IMPC)Wtsi>

Identifier: MP:0009494
Synonyms: abnormal cannalicular ductule morphology; abnormal ductuli biliferi
Parent terms: is a abnormal intrahepatic bile duct morphology
